GO0071310 cellular response to organic substance
Mus musculus, miEAA, miRWalk GO mature

microRNAs (39):
- mmu-let-7a-5p
- mmu-let-7b-5p
- mmu-let-7e-5p
- mmu-miR-122-5p
- mmu-miR-124-3p
- mmu-miR-125a-5p
- mmu-miR-125b-5p
- mmu-miR-128-3p
- mmu-miR-136-5p
- mmu-miR-149-5p
- mmu-miR-15a-5p
- mmu-miR-16-5p
- mmu-miR-17-5p
- mmu-miR-181a-1-3p
- mmu-miR-181a-5p
- mmu-miR-181b-5p
- mmu-miR-190a-5p
- mmu-miR-195a-5p
- mmu-miR-206-3p
- mmu-miR-210-3p
- mmu-miR-223-3p
- mmu-miR-24-3p
- mmu-miR-26a-5p
- mmu-miR-30e-5p
- mmu-miR-324-3p
- mmu-miR-340-5p
- mmu-miR-34a-5p
- mmu-miR-34c-5p
- mmu-miR-362-5p
- mmu-miR-425-5p
- mmu-miR-449a-5p
- mmu-miR-451a
- mmu-miR-497a-5p
- mmu-miR-503-5p
- mmu-miR-541-5p
- mmu-miR-7578
- mmu-miR-758-3p
- mmu-miR-7b-5p
- mmu-miR-9-5p
